# Increased Interleukin-1 Beta Secretion MP:0008657

Organism: Mus musculus
Source: Enrichr library MGI Mammalian Phenotype Level 4 2024
Set type: genes associated with a phenotype
Resource: http://www.informatics.jax.org/

Genes (40):
- Atg16l1 (autophagy related 16 like 1)
- B3gnt2 (UDP-GlcNAc:betaGal beta-1,3-N-acetylglucosaminyltransferase 2)
- Blk (Blk proto-oncogene, Src family tyrosine kinase)
- Bpifa1 (BPI fold containing family A, member 1)
- Casp12 (caspase 12)
- Cd300lf (CD300 molecule like family member F)
- Cd44 (CD44 antigen)
- Clec4n (C-type lectin domain family 4, member n)
- Ddx46 (DEAD box helicase 46)
- Drd2 (dopamine receptor D2)
- Dusp1 (dual specificity phosphatase 1)
- Gfi1 (growth factor independent 1 transcription repressor)
- Gnai2 (G protein subunit alpha i2)
- Grn (granulin)
- Il17b (interleukin 17B)
- Map4k1 (mitogen-activated protein kinase kinase kinase kinase 1)
- Mapkapk2 (MAP kinase-activated protein kinase 2)
- Mbtps1 (membrane-bound transcription factor peptidase, site 1)
- Mefv (Mediterranean fever)
- MIR146A
- Mmp7 (matrix metallopeptidase 7)
- Muc2 (mucin 2)
- Nlrp3 (NLR family, pyrin domain containing 3)
- Nlrx1 (NLR family member X1)
- Nucb2 (nucleobindin 2)
- Pcsk1 (proprotein convertase subtilisin/kexin type 1)
- Pi4ka (phosphatidylinositol 4-kinase alpha)
- Pik3cg (phosphatidylinositol-4,5-bisphosphate 3-kinase catalytic subunit gamma)
- Pink1 (PTEN induced putative kinase 1)
- Ptgdr (prostaglandin D receptor)
- SERPINB1
- Slc37a2 (solute carrier family 37 (glycerol-3-phosphate transporter), member 2)
- Socs2 (suppressor of cytokine signaling 2)
- Sstr4 (somatostatin receptor 4)
- Tax1bp1 (Tax1 (human T cell leukemia virus type I) binding protein 1)
- Tlr5 (toll-like receptor 5)
- Tnfaip8 (tumor necrosis factor, alpha-induced protein 8)
- Tnfaip8l2 (tumor necrosis factor, alpha-induced protein 8-like 2)
- Vsig4 (V-set and immunoglobulin domain containing 4)
- Zc3h12a (zinc finger CCCH type containing 12A)
